Organism: Homo sapiens
Source: ChEA3, Enrichr query co-occurrence library
Content: the 300 genes that most often appear with the factor in gene lists submitted for enrichment analysis

Co-occurring genes (296):
IKZF1 PTPRC IRF8 IL7R ITGAL CCL5 CD2 SLAMF7 IRF4 ETS1 IL2RB RASGRP1 CCR7 LCK CD74 STAT4 CXCR4 PRDM1 CD48 CXCL10 PRKCB CD3G AURKB ITK MS4A2
PTPN22 SELL CD8A FYB1 RGS1 SLAMF6 CD3E CD6 CD3D IRF1 BIRC3 POU2AF1 STAT1 TNFAIP3 CD79A FCMR CTSS LY9 PLEK GPR183 CORO1A ITGA4 CD69 CD79B GZMA
ITGB7 SLAMF1 CD5 ITGB2 RUNX3 EGR1 RHOH RAC2 NKG7 IL2RG BACH2 CD37 FOS NCOA3 RIPOR2 CD96 BANK1 LGALS13 LEF1 LAPTM5 PAX5 CARD11 GZMB INPP5D CD53
IL2RA CD52 CD83 LTB IL21R CYTIP EGR2 CCR6 SEC14L2 GRAP2 DPP4 TNFRSF9 P2RY10 DEAF1 ICAM1 SELPLG PLPPR3 IL10RA ACAP1 GPR18 DOCK2 CD28 GIMAP4 JCHAIN CD22
BCL11B CD226 PRF1 TOX4 CD180 FCRLA CYBB ARHGAP45 LCP2 SEPSECS CIITA SAMHD1 PSMB9 CTSW SMIM29 PPP1R16B CD27 GBP5 ICOS ARHGAP30 CD84 TRAF3IP3 KIF21B CST7 BTLA
GBP4 SAMD9L CD247 LSP1 MYO1G MAP4K1 LAX1 CD38 PTP4A3 TENT5C BCL11A CD86 IFIT3 TNFRSF1B TAGAP SYK GPR65 ST8SIA4 CD19 CCND2 CXCR5 CCR2 SOCS1 DOCK10 SP100
ZBP1 CTLA4 HCK HOOK2 SAMSN1 PYHIN1 CCL2 CD72 SKAP1 POU2F2 ZAP70 EPSTI1 BTG2 ADAM19 PSMB8 IL18RAP GATA3 TRAF3 THEMIS HECA CCR5 LPXN KLRD1 RORA MYO1F
RGS18 TXK KLHL7 STK17B FCGR2B MMP9 S100A8 CYFIP2 IL18R1 FYN GZMK SPIB DUSP2 ITGAX JAK3 PIK3AP1 HOOK3 SLFN5 SH2D2A SRGN GPR171 EOMES LY86 FGL2 SASH3
ATP2A3 IRF5 RASSF5 FGR IL12RB2 HCLS1 BLNK PTPRCAP MYB EBF1 ARHGAP25 REL CD7 RASAL3 PRKCQ AHNAK MPEG1 ITGAM GBP2 TBX21 NLRC5 SP140 TRAF1 OAS2 RASSF2
SP110 TRIB1 NCF4 C3 CD244 LYN MEF2C IL1B FOSL2 THBS1 DLEC1 LRIG1 MKI67 CXCR6 ARHGAP15 IL6ST BCL2 SATB1 TBC1D10C TNFSF10 S100A9 S1PR1 BLK PTGER4 PIK3CG
GIMAP6 ST6GAL1 TXNIP CLEC7A DDR2 TNFSF8 CTSC PLCG2 BIN2 SOCS3 BTK CD40 PDPK1 UXT NCKAP1L FERMT3 FCER1G ARHGDIB WDFY4 THEMIS2 CDKN1A CD44 CYTH4 RNASE6 AFF3
IFI30 NFKBIZ CD4 FLI1 MYC TOX PTPN7 AIM2 TINAGL1 BHLHE40 MAP3K8 IPCEF1 JUN IFNG CR2 FOXO1 ZEB2 CPA4 VAV1 KCNA3 IRAG2

Transcription factor: IKZF3 (IKAROS family zinc finger 3)
